Organism: Sus scrofa
Source: Gene Ontology annotations
Aspect: biological process
Evidence codes: IBA biological aspect of ancestor; IEA electronic annotation

Genes annotated directly (2):
- PACS1 (phosphofurin acidic cluster sorting protein 1): involved in, IBA
- SYS1 (SYS1 golgi trafficking protein): involved in, IBA

Genes annotated directly: involved in, IBA; IEA (4):
OPTN, ARFRP1, PAQR3, BICD2

Genes annotated directly: involved in, IEA (7):
GAK, RIPOR1, RAB33B, GBP5, ARL1, OBSL1, GCC2

Further genes annotated to more specific terms (6):
ARF1, ARL5A, TMED10, ARL5B, COG7, RAB6B

GO term: protein localization to Golgi apparatus
A process in which a protein is transported to, or maintained in, a location within the Golgi apparatus.
Identifier: GO:0034067
Synonyms: protein localisation in Golgi apparatus; protein localization in Golgi apparatus
Parent terms: is a protein localization to organelle
Child terms with annotated genes: protein retention in Golgi apparatus (1); protein localization to ERGIC (1); protein localization to Golgi membrane (4)
